sodium:bicarbonate symporter activity (GO:0008510)
Danio rerio, FishEnrichr library GO Molecular Function 2018

Set type: genes annotated to a Gene Ontology molecular function

Genes (10):
slc4a10b, slc4a7, slc4a4a, slc4a10a, slc26a3.1, slc4a8, slc4a4b, slc26a6l1, si:ch211-48m9, slc4a5b
